Disease: rectum cancer
Species: Rattus norvegicus
Database: Rat Genome Database disease ontology annotations
Description: A colorectal cancer that is located in the rectum.
Identifier: DOID:1993
Synonyms: cancer of rectum; carcinoma of rectum; carcinoma of the rectum; malignant neoplasm of rectum; malignant rectal tumor; malignant rectum tumor
Parent terms: is a colorectal cancer
Child terms with annotated genes: Rectum Carcinoma (10)
Evidence codes: ISO sequence orthology

Genes annotated directly (13):
- Nbn (nibrin): susceptibility, ISO PMID:26735576
- Xrcc5 (X-ray repair cross complementing 5): susceptibility, ISO PMID:26735576
- Il6 (interleukin 6): treatment, ISO PMID:28272402
- Nras (NRAS proto-oncogene, GTPase): ISO from ClinVar PMID:19681119
- Mapk14 (mitogen activated protein kinase 14): susceptibility, ISO PMID:23859041
- Gpx3 (glutathione peroxidase 3): susceptibility, ISO PMID:22371331
- Map3k1 (mitogen-activated protein kinase kinase kinase 1): susceptibility, ISO PMID:23859041 | treatment, ISO PMID:23027623
- Cxcr4 (C-X-C motif chemokine receptor 4): exacerbates, ISO PMID:24375277
- Chd4 (chromodomain helicase DNA binding protein 4): ISO PMID:25407497
- Cyp24a1 (cytochrome P450, family 24, subfamily a, polypeptide 1): susceptibility, ISO PMID:31740231
- Mir20a (microRNA 20a): ISO PMID:30277504
- Mre11 (MRE11 double strand break repair nuclease): susceptibility, ISO PMID:26735576
- Ccng2 (cyclin G2): ISO PMID:27982046

Further genes annotated to more specific terms (9):
Apc, Birc2, Birc3, Eef2, Kdm6a, Slc7a5, Stat3, Stat4, Stat6
